# protein/peptide accumulation: decreased (4-nitroquinoline N-oxide)

Organism: Saccharomyces cerevisiae S288C
Source: Saccharomyces Genome Database phenotype annotations

Genes whose perturbation gives this phenotype (1):
- MBF1 (multiprotein-bridging factor 1): null, classical genetics, induction of Gcn4p, a Gcn2-activating stress inducer, is reduced in the null mutant upon 4-NQO treat PMID:39566505

Parent terms: is a protein/peptide accumulation: decreased
